Compound: BECLOMETHASONE DIPROPIONATE
Species: Homo sapiens
Database: DSigDB
Evidence: approved drug, ChEMBL activity

Targets (1):
- NFE2L2 (NFE2 like bZIP transcription factor 2): Potency 5.8 nM
